Compound: FLAVONE
Species: Homo sapiens
Database: DSigDB
Evidence: text mining of abstracts

Genes named with it (41):
- AATF (apoptosis antagonizing transcription factor): PMID 23768097, 21434689, 21434689, 21434689, 22999973
- ABCA1 (ATP binding cassette subfamily A member 1): PMID 24257119, 21535503, 21034748, 21108268, 20136427, 22899172
- ACKR5 (atypical chemokine receptor 5): PMID 24497738, 22898571, 21623862, 23782265, 24211271
- ALB (albumin): PMID 23648796, 23648796, 22439874, 23815082, 20878474
- ASRGL1 (asparaginase and isoaspartyl peptidase 1): PMID 21246836, 22205153, 22327044, 24299963, 24795772
- ATP8A2 (ATPase phospholipid transporting 8A2): PMID 22132906, 23094589, 21108268, 22128188, 24556581, 22794353
- AURKB (aurora kinase B): PMID 22698713, 23600958, 23506553, 20734985, 20691240, 21053930
- BCL2 (BCL2 apoptosis regulator): PMID 21477647, 24141792, 24289612, 20463691, 20955752, 23592903
- CASP3 (caspase 3): PMID 21477647, 22456615, 22439874, 22954731, 21649465, 20397191
- CASP8 (caspase 8): PMID 22394505, 22439874, 20397191, 24525192, 20674374, 24626522
- CBX8 (chromobox 8): PMID 23524940, 21808878, 24614817, 22768128, 24067903, 24930002
- CDT1 (chromatin licensing and DNA replication factor 1): PMID 21723648, 23861346, 21649465, 20658136, 20658136
- CYCS (cytochrome c, somatic): PMID 20397191, 21968689, 24509133, 23639191, 21573491, 21617225
- CYGB (cytoglobin): PMID 20007684, 22713981, 24956277, 20889382, 22228482, 20059733
- CYP2B6 (cytochrome P450 family 2 subfamily B member 6): PMID 23600958, 20007684, 20889382, 20647377, 23184958, 23506553
- CYP2C8 (cytochrome P450 family 2 subfamily C member 8): PMID 22056445, 20843940, 20843940, 20877134, 22228482, 22228482
- EPHB2 (EPH receptor B2): PMID 20187708, 22899172, 23131135, 23782265, 22759588, 24795772
- GPX1 (glutathione peroxidase 1): PMID 24928367, 23714077, 22509733, 24463267, 21867456, 21722413
- GYPE (glycophorin E (MNS blood group)): PMID 21906668, 21801714, 20059733, 23362992, 20223486
- HEBP1 (heme binding protein 1): PMID 22265932, 21801714, 24937020, 25061726, 24310212, 23639191
- HMOX1 (heme oxygenase 1): PMID 25087950, 24937020, 25061726, 23639191, 23639191
- IL6 (interleukin 6): PMID 22020157, 23435348, 22696397, 23098900, 24099936, 24134915
- INS (insulin): PMID 22172985, 20008903, 22825681, 23221529, 21722326, 22327044
- IRF6 (interferon regulatory factor 6): PMID 24591319, 23098900, 21340508, 23544505, 20462523
- ISYNA1 (inositol-3-phosphate synthase 1): PMID 23958298, 23943785, 23131135, 21554863, 24509133
- KRT10 (keratin 10): PMID 22049911, 21906601, 21496973, 23526953, 22794353
- LCN1 (lipocalin 1): PMID 20860774, 20522969, 22993976, 22799081, 21562980
- LDHA (lactate dehydrogenase A): PMID 24928367, 24313298, 21058242, 20617692, 23419394, 20932762
- MAPK3 (mitogen-activated protein kinase 3): PMID 21793913, 21034748, 22040922, 22359269, 20691240, 20854805
- NFKB2 (nuclear factor kappa B subunit 2): PMID 20136427, 20187708, 23770416, 21554863, 21623862, 25070826
- OPTN (optineurin): PMID 21535503, 20136427, 24134915, 21623862, 21623862
- PNPLA3 (patatin like domain 3, 1-acylglycerol-3-phosphate O-acyltransferase): PMID 20008903, 22898571, 20144590, 20361298, 24336456
- POLD4 (DNA polymerase delta 4, accessory subunit): PMID 22394505, 21034748, 22696397, 21108268, 20136427, 24117794
- ROS1 (ROS proto-oncogene 1, receptor tyrosine kinase): PMID 22289409, 21840019, 24257119, 22954731, 20932762, 24556581
- SLC17A5 (solute carrier family 17 member 5): PMID 23707470, 23419394, 24937020, 22327044, 24299963
- SLC7A1 (solute carrier family 7 member 1): PMID 22674795, 22509733, 21867456, 21722413, 24937020, 20369718
- STAT3 (signal transducer and activator of transcription 3): PMID 22076197, 22076197, 24525192, 23782265, 21816954, 20153296
- TNF (tumor necrosis factor): PMID 24518295, 22351119, 20804741, 23770416, 22899172, 23131135
- TP53 (tumor protein p53): PMID 20955752, 20817674, 21554863, 20698539, 23441616, 22155348
- VEGFA (vascular endothelial growth factor A): PMID 22559745, 21893035, 19874890, 23707765, 20551847, 20153296
- XDH (xanthine dehydrogenase): PMID 23076715, 24064447, 23713257, 21144719, 22155348, 20738223
